Organism: Caenorhabditis elegans
Source: WormBase phenotype annotations

Genes whose perturbation gives this phenotype (5):
- sqt-1 (Cuticle collagen sqt-1): (allele) WBPaper00000465; (allele) WBPaper00000906; (allele) WB:WBVar00144123
- rol-9: (allele) WB:WBVar00242720
- rol-6 (Cuticle collagen rol-6): (allele) WBPaper00000465; (allele) WBPaper00005927
- dpy-2 (Cuticle collagen dpy-2): (allele) WBPaper00000465
- sqt-2 (Nematode cuticle collagen N-terminal domain-containing protein): (allele) WBPaper00000465; (allele) WBPaper00000906

Phenotype: right handed roller
The body of the animal rotates around its long axis as the animal moves, causing the animal to move in a circular pattern in the right-handed direction. In liquid media, wave propogation is helical rather than planar.
Identifier: WBPhenotype:0000502
Parent terms: is a roller
